GO term: cuticular plate
Species: Bos taurus
Database: Gene Ontology annotations
Description: A dense network of actin filaments found beneath the apical cell surface of hair cells, and into which stereocilia are inserted.
Identifier: GO:0032437
Parent terms: is a cellular anatomical structure; part of cortical actin cytoskeleton
Aspect: cellular component
Evidence codes: IEA electronic annotation

Genes annotated directly (3):
- SPTA1 (spectrin alpha, erythrocytic 1): located in, IEA
- TMC2 (transmembrane channel like 2): located in, IEA
- SPTBN1 (spectrin beta, non-erythrocytic 1): located in, IEA
